# N-methyltransferase activity

Organism: Danio rerio
Source: Gene Ontology annotations
Aspect: molecular function
Evidence codes: IBA biological aspect of ancestor; IEA electronic annotation

Catalysis of the transfer of a methyl group to the nitrogen atom of an acceptor molecule.

Genes annotated directly (2):
- pmt (phosphoethanolamine methyltransferase): enables, IBA
- zgc:64002 (zgc:64002): enables, IBA

Genes annotated directly: enables, IEA (4):
mettl5 setd3 hnmt prmt1

Further genes annotated to more specific terms (69):
- antkmt (adenine nucleotide translocase lysine methyltransferase)
- ash1l (ASH1 like histone lysine methyltransferase)
- atpsckmt (fATP synthase c subunit lysine N-methyltransferase)
- camkmt (calmodulin-lysine N-methyltransferase)
- carm1 (coactivator associated arginine methyltransferase 1)
- carm1l (coactivator-associated arginine methyltransferase 1, like)
- dimt1l (DIM1 dimethyladenosine transferase 1-like (S. cerevisiae))
- dot1l (DOT1 like histone lysine methyltransferase)
- eef1akmt1 (EEF1A lysine methyltransferase 1)
- eef1akmt2 (EEF1A lysine methyltransferase 2)
- ehmt1a (euchromatic histone lysine methyltransferase 1a)
- ehmt1b (euchromatic histone lysine methyltransferase 1b)
- ehmt2 (euchromatic histone lysine methyltransferase 2)
- etfbkmt (electron transfer flavoprotein subunit beta lysine methyltransferase)
- ezh1 (enhancer of zeste 1 polycomb repressive complex 2 subunit)
- ezh2 (enhancer of zeste 2 polycomb repressive complex 2 subunit)
- fdxacb1 (ferredoxin-fold anticodon binding domain containing 1)
- jarid2b (jumonji and AT-rich interaction domain containing 2b)
- kmt2a (lysine methyltransferase 2A)
- kmt2ba (lysine methyltransferase 2Ba)
- kmt2bb (lysine methyltransferase 2Bb)
- kmt2ca (lysine methyltransferase 2Ca)
- kmt2cb (lysine methyltransferase 2Cb)
- kmt2d (lysine methyltransferase 2D)
- kmt5aa (lysine methyltransferase 5Aa)
- kmt5ab (lysine methyltransferase 5Ab)
- kmt5b (lysine methyltransferase 5B)
- kmt5c (lysine methyltransferase 5C)
- mettl13 (methyltransferase 13, eEF1A lysine and N-terminal methyltransferase)
- mettl18 (methyltransferase 18, RPL3 N3-histidine)
- mettl21a (methyltransferase 21A, HSPA lysine)
- mettl23 (methyltransferase 23, arginine)
- mettl25b (methyltransferase like 25B)
- mettl9 (methyltransferase 9, His-X-His N1-histidine)
- ndufaf7 (NADH:ubiquinone oxidoreductase complex assembly factor 7)
- nsd1a (nuclear receptor binding SET domain protein 1a)
- nsd1b (nuclear receptor binding SET domain protein 1b)
- nsd2 (nuclear receptor binding SET domain protein 2)
- nsd3 (nuclear receptor binding SET domain protein 3)
- prdm16 (PR domain containing 16)
- prdm6 (PR domain containing 6)
- prdm9 (PR domain containing 9)
- prmt2 (protein arginine methyltransferase 2)
- prmt6 (protein arginine methyltransferase 6)
- prmt7 (protein arginine methyltransferase 7)
- prmt8b (protein arginine methyltransferase 8b)
- rnmt (RNA (guanine-7-) methyltransferase)
- setd1a (SET domain containing 1A, histone lysine methyltransferase)
- setd1ba (SET domain containing 1B, histone lysine methyltransferase a)
- setd1bb (SET domain containing 1B, histone lysine methyltransferase b)
- setd2 (SET domain containing 2, histone lysine methyltransferase)
- setd6 (SET domain containing 6, protein lysine methyltransferase)
- setd7 (SET domain containing 7, histone lysine methyltransferase)
- setdb1a (SET domain bifurcated histone lysine methyltransferase 1a)
- setdb1b (SET domain bifurcated histone lysine methyltransferase 1b)
- setdb2 (SET domain bifurcated histone lysine methyltransferase 2)
- si:dkey-190g11.3 (si:dkey-190g11.3)
- smyd1a (SET and MYND domain containing 1a)
- smyd2a (SET and MYND domain containing 2a)
- smyd2b (SET and MYND domain containing 2b)
- smyd3 (SET and MYND domain containing 3)
- smyd4 (SET and MYND domain containing 4)
- smyd5 (SMYD family member 5)
- suv39h1a (SUV39H1 histone lysine methyltransferase a)
- suv39h1b (SUV39H1 histone lysine methyltransferase b)
- tfb1m (transcription factor B1, mitochondrial)
- trmt1 (tRNA methyltransferase 1)
- trmt11 (tRNA methyltransferase 11)
- vcpkmt (valosin containing protein lysine (K) methyltransferase)

Identifier: GO:0008170
Parent terms: is a methyltransferase activity
Child terms with annotated genes: rRNA (adenine-N6,N6-)-dimethyltransferase activity (3); phosphoethanolamine N-methyltransferase activity (1); mRNA 5'-cap (guanine-N7-)-methyltransferase activity (1); nicotinamide N-methyltransferase activity (1); rRNA (adenine-N6-)-methyltransferase activity (1); arginine N-methyltransferase activity (9); lysine N-methyltransferase activity (53); protein-L-histidine N-tele-methyltransferase activity (2); histamine N-methyltransferase activity (1); rRNA (uridine-N3-)-methyltransferase activity (1); protein-L-histidine N-pros-methyltransferase activity (1); tRNA (guanine(10)-N2)-methyltransferase activity (1); tRNA (guanine(26)-N2)-dimethyltransferase activity (1)
